Pathway: Cell cycle
Species: Rattus norvegicus
Database: PANTHER Pathway, Enrichment Map gene sets
Identifier: P00013
Note: members projected from human orthologs

Genes (5):
Ccnd2, Ccnd3, Ccne1, Cinp, Rpa3
